Organism: Homo sapiens
Source: DSigDB
Evidence: PubChem bioassay activity

Targets (4):
- VDR (vitamin D receptor): Potency 3.6626 uM; Potency 6.3096 uM; Potency 12.5893 uM; Potency 22.3872 uM
- RGS4 (regulator of G protein signaling 4): Potency 21.1923 uM
- MTOR (mechanistic target of rapamycin kinase): Potency 1.8493 uM
- ATXN2 (ataxin 2): Potency 6.3096 uM; Potency 7.9433 uM

Compound: Stattic
